Organism: Mus musculus
Source: miEAA, GO Annotations indirect mature

microRNAs (96):
mmu-let-7b-5p, mmu-miR-101b-3p, mmu-miR-105, mmu-miR-1187, mmu-miR-1192, mmu-miR-1195, mmu-miR-126a-3p, mmu-miR-129-1-3p, mmu-miR-129-2-3p, mmu-miR-129-5p, mmu-miR-138-5p, mmu-miR-143-3p, mmu-miR-144-3p, mmu-miR-146b-5p, mmu-miR-15a-5p, mmu-miR-16-5p, mmu-miR-181a-5p, mmu-miR-181b-5p, mmu-miR-1896, mmu-miR-1904, mmu-miR-1938, mmu-miR-1955-3p, mmu-miR-195a-5p, mmu-miR-1971, mmu-miR-1981-5p,
mmu-miR-199a-5p, mmu-miR-19a-3p, mmu-miR-19b-3p, mmu-miR-200a-3p, mmu-miR-203-3p, mmu-miR-204-5p, mmu-miR-206-3p, mmu-miR-210-3p, mmu-miR-217-5p, mmu-miR-21a-5p, mmu-miR-22-3p, mmu-miR-24-3p, mmu-miR-26a-5p, mmu-miR-290a-5p, mmu-miR-291a-3p, mmu-miR-291b-3p, mmu-miR-292a-5p, mmu-miR-294-3p, mmu-miR-295-3p, mmu-miR-29b-3p, mmu-miR-302a-3p, mmu-miR-302b-3p, mmu-miR-302d-3p, mmu-miR-3060-3p, mmu-miR-3064-5p,
mmu-miR-3065-5p, mmu-miR-3069-3p, mmu-miR-3082-5p, mmu-miR-3085-3p, mmu-miR-3086-3p, mmu-miR-3087-3p, mmu-miR-3089-5p, mmu-miR-3090-3p, mmu-miR-3098-3p, mmu-miR-30e-5p, mmu-miR-3105-3p, mmu-miR-3110-5p, mmu-miR-338-5p, mmu-miR-340-5p, mmu-miR-3470b, mmu-miR-3471, mmu-miR-34a-5p, mmu-miR-350-3p, mmu-miR-3572-3p, mmu-miR-374b-5p, mmu-miR-425-5p, mmu-miR-429-3p, mmu-miR-449a-5p, mmu-miR-451a, mmu-miR-466a-5p,
mmu-miR-466d-5p, mmu-miR-466e-5p, mmu-miR-466f-3p, mmu-miR-466i-5p, mmu-miR-466k, mmu-miR-466l-5p, mmu-miR-466p-5p, mmu-miR-467f, mmu-miR-495-3p, mmu-miR-497a-5p, mmu-miR-503-5p, mmu-miR-5114, mmu-miR-5125, mmu-miR-668-3p, mmu-miR-669f-3p, mmu-miR-706, mmu-miR-713, mmu-miR-759, mmu-miR-7b-5p, mmu-miR-875-5p, mmu-miR-9-5p

microRNA set: response to hydrogen peroxide (GO:0042542)
